DDX60 (Homo sapiens): relations recorded in curated interaction databases

DDX60 interacts with AIFM1 (IntAct/BioGRID) [PMID 30833792]; AKAP8L (IntAct/BioGRID) [PMID 30833792]; ASCC2 (IntAct/BioGRID) [PMID 30833792]; ASCC3 (IntAct/BioGRID) [PMID 30833792]; BAG2 (IntAct/BioGRID) [PMID 30833792]; BAG5 (IntAct/BioGRID) [PMID 30833792]; CD74 (IntAct/BioGRID) [PMID 30833792]; CDK2AP1 (IntAct/BioGRID) [PMID 26496610]; CGAS (BioGRID) [PMID 30471916]; CIT (BioGRID) [PMID 31586073]; DDX47 (IntAct/BioGRID) [PMID 30833792]; DNAJB1 (IntAct/BioGRID) [PMID 30833792]; DNAJC1 (BioGRID) [PMID 33961781]; DNAJC7 (IntAct/BioGRID) [PMID 30833792]; EGFR (BioGRID) [PMID 18271526]; EIF1 (BioGRID) [PMID 30833792]; EIF1AY (IntAct) [PMID 30833792]; EIF1B (IntAct) [PMID 30833792]; EIF2S1 (IntAct/BioGRID) [PMID 30833792]; EIF2S2 (IntAct/BioGRID) [PMID 30833792]; EIF2S3 (IntAct/BioGRID) [PMID 30833792]; EIF3A (IntAct/BioGRID) [PMID 30833792]; EIF3B (IntAct/BioGRID) [PMID 30833792]; EIF3C (IntAct/BioGRID) [PMID 30833792]; EIF3D (IntAct/BioGRID) [PMID 30833792].
DDX60 interacts with EIF3E (IntAct/BioGRID) [PMID 30833792]; EIF3F (IntAct/BioGRID) [PMID 30833792]; EIF3G (IntAct/BioGRID) [PMID 30833792]; EIF3H (IntAct/BioGRID) [PMID 30833792]; EIF3I (IntAct/BioGRID) [PMID 30833792]; EIF3J (IntAct/BioGRID) [PMID 30833792]; EIF3K (IntAct/BioGRID) [PMID 30833792]; EIF3L (IntAct/BioGRID) [PMID 30833792]; EIF3M (IntAct/BioGRID) [PMID 30833792]; EIF4G1 (IntAct/BioGRID) [PMID 30833792]; EIF4G2 (IntAct/BioGRID) [PMID 30833792]; EIF5B (IntAct/BioGRID) [PMID 30833792]; ERH (IntAct/BioGRID) [PMID 30833792]; FYCO1 (IntAct/BioGRID) [PMID 26496610]; G6PD (IntAct/BioGRID) [PMID 30833792]; H1-0 (IntAct/BioGRID) [PMID 30833792]; HADHB (IntAct/BioGRID) [PMID 30833792]; HDAC2 (IntAct) [PMID 30833792]; HSP90AA1 (IntAct/BioGRID) [PMID 30833792]; KBTBD7 (IntAct) [PMID 30833792]; LRRC31 (BioGRID) [PMID 33005030]; MAGED1 (IntAct/BioGRID) [PMID 30833792]; MCMBP (BioGRID) [PMID 33961781]; NARS1 (IntAct/BioGRID) [PMID 30833792]; NCAPD2 (IntAct/BioGRID) [PMID 30833792].
DDX60 interacts with NCAPG (IntAct/BioGRID) [PMID 30833792]; NEDD8-MDP1 (BioGRID) [PMID 33961781]; NFYC (BioGRID) [PMID 33961781]; NOLC1 (IntAct/BioGRID) [PMID 30833792]; NUP155 (IntAct/BioGRID) [PMID 30833792]; NUP43 (IntAct/BioGRID) [PMID 30833792]; PA2G4 (IntAct/BioGRID) [PMID 30833792]; PDAP1 (IntAct/BioGRID) [PMID 30833792]; PDCD4 (IntAct/BioGRID) [PMID 30833792]; PFKL (IntAct/BioGRID) [PMID 30833792]; PNN (IntAct/BioGRID) [PMID 30833792]; PPP6C (IntAct/BioGRID) [PMID 30833792]; PPP6R3 (IntAct/BioGRID) [PMID 30833792]; PRRC2A (IntAct/BioGRID) [PMID 30833792]; PRRC2B (IntAct/BioGRID) [PMID 30833792]; PRRC2C (IntAct/BioGRID) [PMID 30833792]; RCN2 (IntAct/BioGRID) [PMID 30833792]; RPL36A (BioGRID) [PMID 30833792]; RPL36AL (IntAct) [PMID 30833792]; SERPINA3 (BioGRID) [PMID 33961781]; SLC15A3 (IntAct) [PMID 30833792]; SMARCA1 (IntAct) [PMID 30833792]; SMC3 (BioGRID) [PMID 31010829]; SORT1 (IntAct/BioGRID) [PMID 26496610]; SRSF9 (IntAct/BioGRID) [PMID 30833792].
DDX60 interacts with STAU1 (BioGRID) [PMID 36232890]; STIP1 (IntAct/BioGRID) [PMID 30833792]; STUB1 (IntAct/BioGRID) [PMID 30833792]; SUGT1 (IntAct/BioGRID) [PMID 30833792]; TES (BioGRID) [PMID 28378594]; TP53 (IntAct/BioGRID) [PMID 34591612]; TRAF3 (IntAct) [PMID 34591642]; UBE3C (IntAct/BioGRID) [PMID 30833792]; UBR5 (IntAct/BioGRID) [PMID 30833792]; URB1 (IntAct/BioGRID) [PMID 30833792]; USP19 (BioGRID) [PMID 33961781]; USP7 (BioGRID) [PMID 36243803]; USP9X (IntAct) [PMID 30833792]; WDR18 (IntAct/BioGRID) [PMID 30833792]; WDR3 (IntAct/BioGRID) [PMID 30833792].